Organism: Mus musculus
Source: TFLink, small-scale evidence

Targets (2):
- Hamp (hepcidin antimicrobial peptide): inferred by curator [TRRUST]; PMID 29087512, 24361124
- Smurf1 (SMAD specific E3 ubiquitin protein ligase 1): inferred by curator [TRRUST]; PMID 25873397, 29087512

Transcription factor: Creb3l3 (cAMP responsive element binding protein 3-like 3)
